negative regulation of ornithine catabolic process
Rattus norvegicus, Gene Ontology annotations

Any process that stops, prevents or reduces the frequency, rate or extent of ornithine catabolic process.

Identifier: GO:1903267
Synonyms: down regulation of ornithine breakdown; down regulation of ornithine catabolic process; down regulation of ornithine catabolism; down regulation of ornithine degradation; down-regulation of ornithine breakdown; down-regulation of ornithine catabolic process
Parent terms: is a negative regulation of catabolic process; is a negative regulation of amino acid metabolic process; is a negative regulation of small molecule metabolic process; is a regulation of ornithine catabolic process
Regulates: negatively regulates L-ornithine catabolic process
Aspect: biological process
Evidence codes: IDA direct assay

Genes annotated directly (1):
- Oaz1 (ornithine decarboxylase antizyme 1): involved in, IDA PMID:8166639
